Organism: Homo sapiens
Source: ChEA3 tissue library, all tissues
Content: genes co-expressed with the factor in samples of this tissue

Co-expressed genes (300):
RP4-800G7.3, TESPA1, CCR6, AC124914.3, RAB39B, RPL23AP73, AC093850.1, TACC2, ZNF792, CD69, PRB3, DUSP1, TNS1, KLK4, RASA4DP, ARL4AP1, CTAGE6, RPL23AP8, LRRC2, SVIL, ABCA6, GGTA2P, RP11-40H19.1, SORBS1, PDLIM3,
CTB-50L17.2, XIRP2, SYNM, GRK5, PSMC1P12, VPS13D, OBSCN, CMYA5, CDC40, CH17-264B6.4, MYH11, PATJ, FHL1, ART3, FBXO40, LMOD2, ERN1, NEB, MYOM3, C10orf71, LAMA2, ECHDC2, MYPN, ACACB, RP11-624J6.2,
AC007325.4, GSTM2, AMPD1, TSC22D3, PGM5, PER1, CH17-472G23.4, NT5C1A, PPP1R12B, AC004824.1, AC004824.2, PPP1R3A, TMEM182, PYGM, NFKBIA, TXLNB, STYXL2, COQ8A, SCART1, REC8, ERLEC1, MYBPC1, CACNA1S, RASEF, AC008759.1,
GPR65, HEATR4, RPL3L, KLF9, FHL5, ACOT11, SLC45A3, ABCA9, MLLT10P1, DEPTOR, GATA2, RP11-766F14.2, SPDYE3, ABCA8, ABRA, TNXB, MS4A5, MYOT, FKBP5, MPL, RYR1, RPS14P8, FOS, TTN, POTEG,
MYOM2, COG5, SPRY1, RP11-514P8.7, PDE4DIP, ICAM2, CXCR4, PERM1, GALNT15, SRL, NRAP, PRSS57, TRIM54, MSRB3, AC009060.1, KBTBD12, WTIP, LMCD1, PLIN5, TCAP, GTF2IRD2B, MTERF4, GHR, POLR2J2, JPH2,
COX4I1P1, CASQ1, TNNC1, SCN4A, OR51E2, SYNPO, POTEI, MYO18B, ANKRD23, AC005086.1, AC096949.1, CCDC125, STARD9, PLPP7, PEBP4, VWA2, MLYCD, MYOM1, CA3, MYOZ1, THBS4, DLL1, MYADML2, MYF6, PMS2P5,
AGBL1, HERC3, ANO7, TRADD, KLHL40, P2RX1, STAG3L2, SLC25A45, FBXO32, TRBV7-4, REX1BD, TRDN, DMD, SLC36A2, AMFR, NOS1, SMCO1, MYLK4, RASA4, ALPK3, BTG1, DGLUCY, TMEM38A, CKMT2, ZFP36,
KLHL41, APOBEC2, VMA22, RP5-1063M23.3, BIVM, PCDHGA8, NCR2, FYCO1, ABCD4, PLEKHM1P1, HOMER2, MLXIP, ATP2A1, NFE2, PGAM2, RP11-296A18.5, ASB11, DES, PHLDB1, ZFP36L2, MPV17L, KLHL31, SERPINB1, LDB3, PTGER2,
CABP4, SMTNL1, MUTYH, AC010731.6, AC090154.1, SRSF5, PLA2G6, RASA4B, SHE, NECTIN4-AS1, KCNJ12, RPL7P3, KLHL33, YIPF7, PTGDR, STAG3L1, DPT, HMGN1P10, USP13, AC131263.1, AC004980.9, LRRC39, TMOD4, AL021546.6, MYOZ3,
ZNF557, TSHZ2, KLHL38, KLK2, ACSF3, C1orf146, C2orf92, PNPLA7, CRISPLD2, CLIC5, KCNA7, RAB11FIP1P1, MB, PLXDC2, KRT18P31, RBM24, ASB10, SPEG, ZNF880, LPP, HSPB6, CCR2, PRELP, TMPRSS2, CILP,
WFDC1, FBP2, TSPAN32, USHBP1, AC241585.1, ELAC1, RP4-765C7.2, PPP1R3C, PNRC1, FITM1, CTC-512J14.5, DLL3, CKM, VWA8, RP11-1348G14.1, SYNPO2L, CRY2, SMTNL2, CLCN1, CTA-313A17.3, TRPM8, CORO6, KLRF2, DCST2, RP11-378J18.6,
SLC39A3, BIN1, CLIP1, PDK4, PPP2R3A, ALKBH6, CYP3A43, TTC7B, SGCG, C1orf21, CSPG4P12, ZNF655, RP1-152L7.8, MALT1, HJV, LRRC14B, C12orf76, LMAN1L, ARHGEF37, SVOPL, EPM2A, ENO3, ZNF521, GP1BB, SLN

Transcription factor: ZBTB16 (zinc finger and BTB domain containing 16)
